Organism: Macaca mulatta
Source: Gene Ontology annotations
Aspect: biological process
Evidence codes: IEA electronic annotation

Genes annotated directly: involved in, IEA (4):
- DDX5 (DEAD-box helicase 5)
- EREG (epiregulin)
- HIPK3 (homeodomain interacting protein kinase 3)
- TP53 (tumor protein p53)

Further genes annotated to more specific terms (36):
- ANXA2 (annexin A2)
- ATF2
- ATF4
- C5AR1 (complement C5a receptor 1)
- CREB1 (cAMP responsive element binding protein 1)
- FOXE3 (forkhead box E3)
- HLTF
- MED1 (mediator complex subunit 1)
- NCBP1 (nuclear cap binding protein subunit 1)
- NCBP2 (nuclear cap binding protein subunit 2)
- NCOA1 (nuclear receptor coactivator 1)
- NR1H3 (nuclear receptor subfamily 1 group H member 3)
- NXPE3 (neurexophilin and PC-esterase domain family member 3)
- POLR2A (RNA polymerase II subunit A)
- RARA (retinoic acid receptor alpha)
- RXRA (retinoid X receptor alpha)
- TAF1 (TATA-box binding protein associated factor 1)
- TAF10 (TATA-box binding protein associated factor 10)
- TAF11 (TATA-box binding protein associated factor 11)
- TAF12 (TATA-box binding protein associated factor 12)
- TAF13
- TAF2 (TATA-box binding protein associated factor 2)
- TAF3 (TATA-box binding protein associated factor 3)
- TAF4 (TATA-box binding protein associated factor 4)
- TAF4B (TATA-box binding protein associated factor 4b)
- TAF5 (TATA-box binding protein associated factor 5)
- TAF6 (TATA-box binding protein associated factor 6)
- TAF7 (TATA-box binding protein associated factor 7)
- TAF8 (TATA-box binding protein associated factor 8)
- TBP (TATA-box binding protein)
- TFCP2
- THRA (thyroid hormone receptor alpha)
- THRB (thyroid hormone receptor beta)
- VDR (vitamin D receptor)
- ZBTB1 (zinc finger and BTB domain containing 1)
- ZIC3 (Zic family member 3)

GO term: mRNA transcription
The cellular synthesis of messenger RNA (mRNA) from a DNA template.
Identifier: GO:0009299
Synonyms: cellular mRNA transcription
Parent terms: is a DNA-templated transcription; is a mRNA metabolic process
Child terms with annotated genes: mRNA transcription by RNA polymerase II (36)
